# SPINT2

Organism: Homo sapiens
Source: Harmonizome dataset Pathway Commons Protein-Protein Interactions
Set type: interacting protein
Association: protein-protein associations from low-throughput or high-throughput protein-protein interaction data
Measurement: association by data aggregation

serine peptidase inhibitor, Kunitz type, 2. This gene encodes a transmembrane protein with two extracellular Kunitz domains that inhibits a variety of serine proteases. The protein inhibits HGF activator which prevents the formation of active hepatocyte growth factor. This gene is a putative tumor suppressor, and mutations in this gene result in congenital sodium diarrhea. Multiple transcript variants encoding different isoforms have been found for this gene. [provided by RefSeq, Oct 2009] (NCBI Entrez Gene Database, 10653)

Genes (8):
ITIH2 UBC HGFAC APP CTSB TUBG1 SUMO4 ITIH3

Link: http://www.ncbi.nlm.nih.gov/gene/10653
